# G protein-coupled receptor binding

Organism: Mus musculus
Source: Gene Ontology annotations
Aspect: molecular function
Evidence codes: IBA biological aspect of ancestor; IDA direct assay; IEA electronic annotation; IGI genetic interaction; IPI physical interaction; ISO sequence orthology; ISS sequence or structural similarity; TAS traceable author statement

Binding to a G protein-coupled receptor.

Genes annotated directly (27):
- Arhgef1 (Rho guanine nucleotide exchange factor 1): enables, IEA; IBA
- Arhgef12 (Rho guanine nucleotide exchange factor 12): enables, IEA; ISO; IBA
- Arrb1 (arrestin, beta 1): enables, IBA; ISO; IEA
- Ccl2 (C-C motif chemokine ligand 2): enables, IDA PMID:8631787; IDA PMID:9366570
- Cort (cortistatin): enables, IBA; IEA; ISO
- Fyn (Fyn proto-oncogene, Src family tyrosine kinase): enables, IPI with Gprc5b PMID:23169819; IEA
- Gna15 (guanine nucleotide binding protein, alpha 15): enables, IDA (has input UniProtKB:P41146; has input UniProtKB:Q16581; has input UniProtKB:P21730) PMID:10571060; IEA; ISO
- Gnai1 (G protein subunit alpha i1): enables, ISS; ISO
- Gpr15lg (G protein coupled receptor 15 ligand): enables, IEA; ISS; ISO
- Gprasp2 (G protein-coupled receptor associated sorting protein 2): enables, ISO; IBA; IEA
- Grk2 (G protein-coupled receptor kinase 2): enables, IBA; ISO
- Nms (neuromedin S): enables, ISO PMID:15635449
- Npb (neuropeptide B): enables, IEA; IBA; ISO; ISO PMID:12118011
- Npw (neuropeptide W): enables, IEA; IBA; ISO
- Npy (neuropeptide Y): enables, IDA PMID:10698177; IGI with Npy1r PMID:9623984
- Pick1 (protein interacting with C kinase 1): enables, ISS; ISO
- Pomc (pro-opiomelanocortin-alpha): enables, ISS; IEA; ISO
- Ppy (pancreatic polypeptide): enables, IDA PMID:8641440; IEA
- Prok1 (prokineticin 1): enables, TAS PMID:20299672
- Prok2 (prokineticin 2): enables, TAS PMID:20299672; ISO
- Psap (prosaposin): enables, IPI with UniProtKB:O15354 (has input UniProtKB:P07602-PRO_0000031622) PMID:23690594; IPI with UniProtKB:O60883 (has input UniProtKB:P07602-PRO_0000031622) PMID:23690594
- Rln3 (relaxin 3): enables, IBA; ISO; IEA
- Tafa5 (TAFA chemokine like family member 5): enables, IBA; IEA; ISO PMID:29453251
- Tub (TUB bipartite transcription factor): enables, IEA; ISO PMID:28154160
- Tulp3 (TUB like protein 3): enables, IEA; ISO PMID:28154160
- Ucn2 (urocortin 2): enables, IDA PMID:15514029
- Uts2b (urotensin 2B): enables, IBA; ISO

Genes annotated directly: enables, ISO (16):
- Akap5 (A kinase anchor protein 5)
- Saa1 (serum amyloid A 1)
- Saa2 (serum amyloid A 2)
- Flna (filamin, alpha)
- Hspa8 (heat shock protein family A (Hsp70) member 8)
- Hba-a1 (hemoglobin alpha, adult chain 1)
- Hspa1a (heat shock protein family A (Hsp70) member 1A)
- Fcna (ficolin A)
- Ghrl (ghrelin)
- Saa3 (serum amyloid A 3)
- Htr5b (5-hydroxytryptamine (serotonin) receptor 5B)
- App (amyloid beta precursor protein)
- Rspo1 (R-spondin 1)
- Itgb4 (integrin beta 4)
- Shank3 (SH3 and multiple ankyrin repeat domains 3)
- Hspa1b (heat shock protein family A (Hsp70) member 1B)

Genes annotated directly: enables, IEA; ISO (12):
Arhgef11, Arrb2, Dnaja1, Fcnb, Fpr1, Pacrg, Prkn, S1pr1, S1pr2, Stub1, Usp20, Usp33

Genes annotated directly: enables, ISO; IEA (7):
Dnajc14, Npff, Adora1, Marco, Ucn, Shank1, Qrfp

Genes annotated directly: enables, IBA (4):
- Arr3 (arrestin 3, retinal)
- Sag (S-antigen, retina and pineal gland (arrestin))
- Insl5 (insulin-like 5)
- Grk3 (G protein-coupled receptor kinase 3)

Genes annotated directly: enables, IEA (6):
Gna12, Gnaq, Gna13, Gna14, Gna11, Sct

Further genes annotated to more specific terms (251):
Defb3 Cxcl16 Wnt5b Zbtb16 Cabp1 Ednrb Cxcl14 Atp1a3 Ccl9 Defb5 Nup85 Ccl20 Cxcl9 Ccl4 Ndp Rala Ccl7 Wnt3 Tac1 Crh Adm Ccdc88c Atp2a2 Ryk Rtp1
Gnao1 Nsf Phb1 Rpgrip1l Gphb5 Grin2b Cxcl3 Ror2 Myh9 Defb33 Penk Il2 Fem1a Tac4 Reep2 Ccl26 Edn1 Cklf Jak1 Gria1 Nmb Nars1 Apela Gnas Lrp6
Ptch2 Calm1 Ptger1 Mrap2 Bambi Sh3gl1 Tmed2 Adora2a Tac2 Grm5 Msmp Bdkrb2 Nes Mrap Ccl11 Nherf1 Ccl12 Ccl8 Palm Sfrp1 Dvl1 Tff2 Ghrh a Ccl22
Magi2 Cxcl12 Wnt7b Agt Myoc Nedd4 Cxcl15 Adcyap1 Pdcd6ip Defb14 Stat1 Cnrip1 Wnt5a Ccl21c Aplp1 Prnp Cnih4 Calcb Ace Edn2 Vps35 Wnt9b Prlh Defb4 Rtp4
Cxcl2 Gnaz Ccl17 Wnt2b Ccr2 Defb11 Ccl28 Creb3 Rapgef2 Dvl3 Agrp Cxcl5 Rspo3 Adrb1 Fzd1 Adrb3 Wnt11 Defb38 C3 Kiss1 Agtr1b Arap1 Defb1 Bicd1 Ccl27a
Prkar2a Defb15 Wnt10b Stat3 P2ry2 Spx Pdyn Psmc5 Defb40 Itch Adra2c Nmu Cxcl1 Hc Ccl24 Nts Wnt9a Defb7 Oxt Avp Usp4 Fzd7 Ccl25 Wnt1 Gnai3
Xcl1 Gpha2 Ccl19 Pnoc Rnf43 Calm3 Cav2 Ptpn11 Agtr1a Nppa Ptch1 Arrdc3 Calm2 Cx3cl1 Uchl1 Pth Fcgr1 Adra2a Wnt6 Defb37 Snx5 Defb6 Bbs1 Homer1 Cxcl10
Ppp1r1b Adrb2 Reep1 Rtp2 Gopc Defb34 Ccl21a Wnt2 Necab2 Gcg Jak2 Tsnax Wnt16 S100a14 Cx3cr1 Esr1 Ppp2ca Pyy Pmch Fem1al Ppbp Wnt8b Defb10 Hcrt AI182371
Wnt10a Dlg4 Cthrc1 Dnm3 Ccl1 Defb39 Homer3 Cxcl17 Edn3 Ccl3 Dnm1 Gal Ccl6 C1qbp Cckbr Ccl21b Cxcl13 Sigmar1 Drd3 Sdcbp Wnt3a Magi3 Ccrl2 Drd1 Defb2
Vip Wnt8a Pde4d Dnm2 Defb8 Wls Wnt4 Ppp1r9b Calca Znrf3 Wnt7a Dvl2 Avpr1a Apln Ucn3 Clic6 Defb9 Ccl5 Gip Homer2 Chrm3 Tyk2 Pf4 Npffr2 P2ry1
Rtp3

Identifier: GO:0001664
Synonyms: G protein coupled receptor binding; G-protein coupled receptor binding
Parent terms: is a signaling receptor binding
Child terms with annotated genes: frizzled binding (42); smoothened binding (4); thyrotropin-releasing hormone receptor binding (3); opioid receptor binding (10); adenosine receptor binding (7); adrenergic receptor binding (23); adrenomedullin receptor binding (1); angiotensin receptor binding (10); bradykinin receptor binding (4); C5a anaphylatoxin chemotactic receptor binding (2); calcitonin receptor binding (2); cannabinoid receptor binding (1); endothelial differentiation G protein-coupled receptor binding (2); follicle-stimulating hormone receptor binding (3); gastric inhibitory polypeptide receptor binding (2); ghrelin receptor binding (1); glucagon receptor binding (2); leukotriene receptor binding (1); lutropin-choriogonadotropic hormone receptor binding (1); G protein-coupled acetylcholine receptor binding (1); G protein-coupled nucleotide receptor binding (1); G protein-coupled serotonin receptor binding (5); olfactory receptor binding (5); oxytocin receptor binding (1); parathyroid hormone receptor binding (1); platelet activating factor receptor binding (1); prostanoid receptor binding (3); proteinase activated receptor binding (3); taste receptor binding (1); vasopressin receptor binding (3); G protein-coupled glutamate receptor binding (15); chemokine receptor binding (78); dopamine receptor binding (26); neuropeptide receptor binding (38)
